Organism: Homo sapiens
Source: ChEA3 tissue library, cervix
Content: genes co-expressed with the factor in samples of this tissue

Co-expressed genes (300):
IPO5P1, ZNF829, PTGIS, ZNF677, DLEC1, ZNF969P, ZNF141, ZNF583, ZNF528, ZNF345, ANXA4, AC111200.2, ZNF321P, SCIMP, C6orf141, ZNF470, BEND7, CFAP91, ZNF875, CTB-134H23.3, TNFSF14, SYP, ZNF487, ZNF726, SULT2A1,
ZIM3, SNAPC1, ZNF20, WDR17, C2orf92, GTF2IRD2, SPN, ZNF208, BCAS1, SMIM14, PPM1K, CCDC149, STARD10, ZNF71, MDS2, LYPD5, CEP112, XXBAC-BCX105G6.12, FAR2, ZSCAN5A, KCNE3, ZNF83, RPLP0P2, OLA1P2, RP11-229P13.2,
ZNF716, GCC2, RNF180, CPAMD8, PCDHA9, GAL3ST4, ERCC4, SLC60A1, B3GALT1, FER1L5, TMSB15B, AC007040.11, NOS2P3, SIGLEC10, OTUD6A, DAND5, ITIH5, DDX25, PLEKHO1, DNAI4, INTS6L, TMEM119, PKNOX1, AC005154.7, PDCD6IPP2,
ZNF790, ZNF429, CTD-3088G3.8, ZSWIM7, SLC36A2, SPPL2A, ZFP82, RP11-58E21.1, IKZF3, KCNG4, GSTT4, COL9A1, GALNT16, FREM2, DENND10, ST6GAL2, PAK3, PNLIPP1, RSPH3, ZNF439, RAB21, SNX16, ZNF253, TIPE3, SLC25A34,
GABRB3, DFFB, SLC19A3, NRK, DEPDC4, ZNF383, RP11-1016B18.1, SNX29P2, AC004953.1, CFAP299, RP11-586D19.1, ZNF724, ZNF43, FAM221A, RPS11P6, ZNF568, DZANK1, CTB-50L17.14, SOX6, NPAP1P2, FAM153A, DNAH9, GABRG3, ZNF846, ZNF540,
ZNF600, ZNF91, PDE1B, PTPN7, DOCK8-AS1, ZNF566, APOBEC3G, ACSM3, MYL10, LRRD1, ADCY2, RP11-597D13.7, ZNF567, CCDC192, ZNF761, P2RX7, CA5B, ABRAXAS1, RELN, SLC11A1, USP9Y, TCEAL3, KIAA0408, BMP4, GBGT1,
CNTNAP2, SENP7, RP11-274B21.12, CLN8, RP11-648O15.1, PREX2, BMS1P17, ZNF329, HDAC9, SETDB2, RP3-499B10.3, FNIP2, FGD5, TBC1D27P, THAP9, C12orf60, DYNC2LI1, MITD1, SAMD5, PGCKA1, ZNF99, FHIT, DNM1P46, ZNF432, AC027612.3,
CIART, FTLP10, CTD-2331H12.8, AC145141.1, MR1, AC098614.2, KANSL1L, CCDC27, RP11-568K15.1, DCC, FAM110B, ZDHHC8BP, DMC1, CMYA5, AFF3, CA5A, ZNF843, INSYN1, RTL5, TMEM266, ZC3H12D, ST18, PADI4, ZNF461, SYT5,
SRSF12, GFRA1, CCDC28A-AS1, ZNF626, CFAP107, MALRD1, FAM9C, ABHD1, AARD, FAM180A, ICA1, BCDIN3D, PMCHL2, PYCARD, AS3MT, RSU1P2, TTLL10, TMEM130, AP006285.1, AP006285.2, KCNA7, TRIM69, MRPS31P5, POLD4, TLR7,
CPQ, ZNF257, TAF8, BNIP3P37, MLPH, LRRC57, PCDH11X, COX16, FAM177A1, CR1, RAB36, PCDHA10, SCN7A, LSP1P3, OR5AC4P, OR5AK2, RP11-748L13.7, SIGLEC20P, TRAV28, USP9YP14, PGM5P2, OR10Q2P, OR14K1, TRGVA, IQANK1,
EPHA4, LRRC37A5P, AK7, SSTR2, RP11-2I17.1, GAPDHP72, AMPH, RP4-701O16.5, MYB, CCDC69, FBXO27, OR5AN2P, SLC30A8, GP2, ZNF669, AMD1P4, IGLC6, ZNF554, ZFP2, ZNF793, PRSS3P3, OR2A25, ATP1A4, ZNF765, IFT22,
SLC52A1, GUSBP5, IQCN, TCF23, MYOZ3, ZEB2, LY6G5C, CD209, RP13-198D9.4, RHBDL2, TANGO2, RPSAP35, SERPINA15P, RBMY2BP, SIRPB2, OPA3, NSG1, ARHGAP42P4, NWD1, IGLV3-24, FAM166AP2, COX18, RP11-473P24.2, LILRB5, KCNJ6

Transcription factor: ZNF737 (zinc finger protein 737)
